Disease: Progressive Diaphyseal Dysplasia 1
Species: Rattus norvegicus
Database: Rat Genome Database disease ontology annotations
Identifier: DOID:9007332
Synonyms: DPD1
Parent terms: is a Camurati-Engelmann disease
Evidence codes: ISO sequence orthology

Genes annotated directly (1):
- Tgfb1 (transforming growth factor, beta 1): ISO from ClinVar PMID:25741868
